Organism: Homo sapiens
Source: Enrichr library Enrichr Libraries Most Popular Genes
Set type: genes that appear most often in gene set libraries or data types
Resource: http://amp.pharm.mssm.edu/Enrichr

Genes (108):
- KCNH2 (potassium voltage-gated channel subfamily H member 2)
- LRRK2 (leucine rich repeat kinase 2)
- HCN4 (hyperpolarization activated cyclic nucleotide gated potassium channel 4)
- KCNQ1 (potassium voltage-gated channel subfamily Q member 1)
- SNCA (synuclein alpha)
- DAB2IP (DAB2 interacting protein)
- HNF4A (hepatocyte nuclear factor 4 alpha)
- ATP1B3 (ATPase Na+/K+ transporting subunit beta 3)
- JPH2 (junctophilin 2)
- GRIN1 (glutamate ionotropic receptor NMDA type subunit 1)
- LEF1 (lymphoid enhancer binding factor 1)
- EP300 (EP300 lysine acetyltransferase)
- SLC1A5 (solute carrier family 1 member 5)
- SLC1A2 (solute carrier family 1 member 2)
- RYR1 (ryanodine receptor 1)
- ABCB11 (ATP binding cassette subfamily B member 11)
- TFAP2A (transcription factor AP-2 alpha)
- IQGAP1 (IQ motif containing GTPase activating protein 1)
- NCOA1 (nuclear receptor coactivator 1)
- MEF2A (myocyte enhancer factor 2A)
- CNGA4 (cyclic nucleotide gated channel subunit alpha 4)
- CHRNA7 (cholinergic receptor nicotinic alpha 7 subunit)
- PAX6 (paired box 6)
- GRIN3B (glutamate ionotropic receptor NMDA type subunit 3B)
- GATA3 (GATA binding protein 3)
- SLC6A4 (solute carrier family 6 member 4)
- SLC17A3 (solute carrier family 17 member 3)
- RUVBL2 (RuvB like AAA ATPase 2)
- DPEP1 (dipeptidase 1)
- HDAC2 (histone deacetylase 2)
- GRIN3A (glutamate ionotropic receptor NMDA type subunit 3A)
- GATA1 (GATA binding protein 1)
- SP1 (Sp1 transcription factor)
- RARA (retinoic acid receptor alpha)
- CNGA1 (cyclic nucleotide gated channel subunit alpha 1)
- SLC26A6 (solute carrier family 26 member 6)
- HCN1 (hyperpolarization activated cyclic nucleotide gated potassium channel 1)
- MEF2C (myocyte enhancer factor 2C)
- ATF2 (activating transcription factor 2)
- FKBP1A (FKBP prolyl isomerase 1A)
- CREBBP (CREB binding lysine acetyltransferase)
- ATP2B4 (ATPase plasma membrane Ca2+ transporting 4)
- REST (RE1 silencing transcription factor)
- GRM7 (glutamate metabotropic receptor 7)
- FKBP1B (FKBP prolyl isomerase 1B)
- CALM1 (calmodulin 1)
- MTA2 (metastasis associated 1 family member 2)
- CTNNB1 (catenin beta 1)
- SIRT1 (sirtuin 1)
- PITX2 (paired like homeodomain 2)
- MED1 (mediator complex subunit 1)
- SIRT2 (sirtuin 2)
- TP53 (tumor protein p53)
- THBS1 (thrombospondin 1)
- SLC1A4 (solute carrier family 1 member 4)
- NEUROD1 (neuronal differentiation 1)
- HMGA2 (high mobility group AT-hook 2)
- KCNE2 (potassium voltage-gated channel subfamily E regulatory subunit 2)
- KCNIP2 (potassium voltage-gated channel interacting protein 2)
- PKD2 (polycystin 2, transient receptor potential cation channel)
- HCN2 (hyperpolarization activated cyclic nucleotide gated potassium and sodium channel 2)
- CNGA2 (cyclic nucleotide gated channel subunit alpha 2)
- HDAC4 (histone deacetylase 4)
- GRIN2B (glutamate ionotropic receptor NMDA type subunit 2B)
- RYR2 (ryanodine receptor 2)
- ITPR1 (inositol 1,4,5-trisphosphate receptor type 1)
- ATP1A3 (ATPase Na+/K+ transporting subunit alpha 3)
- GAS6 (growth arrest specific 6)
- NKX3-1 (NK3 homeobox 1)
- ITGAV (integrin subunit alpha V)
- HDAC7 (histone deacetylase 7)
- KCNJ2 (potassium inwardly rectifying channel subfamily J member 2)
- RACK1 (receptor for activated C kinase 1)
- SCN5A (sodium voltage-gated channel alpha subunit 5)
- SMAD3 (SMAD family member 3)
- SMARCA4 (SWI/SNF related BAF chromatin remodeling complex subunit ATPase 4)
- HDAC1 (histone deacetylase 1)
- SLC1A3 (solute carrier family 1 member 3)
- PKD2L1 (polycystin 2 like 1, transient receptor potential cation channel)
- PPARA (peroxisome proliferator activated receptor alpha)
- KCNJ1 (potassium inwardly rectifying channel subfamily J member 1)
- BHLHE41 (basic helix-loop-helix family member e41)
- ATP1B2 (ATPase Na+/K+ transporting subunit beta 2)
- ARRB1 (arrestin beta 1)
- NR1H4 (nuclear receptor subfamily 1 group H member 4)
- CFTR (CF transmembrane conductance regulator)
- SLC24A2 (solute carrier family 24 member 2)
- PPARG (peroxisome proliferator activated receptor gamma)
- HDAC6 (histone deacetylase 6)
- EGFR (epidermal growth factor receptor)
- CCL5 (C-C motif chemokine ligand 5)
- ATP1A1 (ATPase Na+/K+ transporting subunit alpha 1)
- SLC1A1 (solute carrier family 1 member 1)
- CNGB3 (cyclic nucleotide gated channel subunit beta 3)
- HTR3A (5-hydroxytryptamine receptor 3A)
- CHD4 (chromodomain helicase DNA binding protein 4)
- JUN (Jun proto-oncogene, AP-1 transcription factor subunit)
- RELA (RELA proto-oncogene, NF-kB subunit)
- PARK7 (Parkinsonism associated deglycase)
- KCNA5 (potassium voltage-gated channel subfamily A member 5)
- ATP1B1 (ATPase Na+/K+ transporting subunit beta 1)
- CNGA3 (cyclic nucleotide gated channel subunit alpha 3)
- TFAP2B (transcription factor AP-2 beta)
- AQP1 (aquaporin 1 (Colton blood group))
- KCNJ11 (potassium inwardly rectifying channel subfamily J member 11)
- ABCG1 (ATP binding cassette subfamily G member 1)
- CNGB1 (cyclic nucleotide gated channel subunit beta 1)
- APEX1 (apurinic/apyrimidinic endodeoxyribonuclease 1)

Set: GO Molecular Function 2015
